# RNA phosphodiester bond hydrolysis (GO:0090501)

Organism: Saccharomyces cerevisiae
Source: YeastEnrichr library GO Biological Process 2018
Set type: genes annotated to a Gene Ontology biological process

Genes (11):
CFT1 CLP1 NHP2 NOP10 PCF11 PFS2 POP1 RNA14 RNH1 RPP1 RRP36
